Organism: Homo sapiens
Source: miEAA, NPInter mature

microRNAs (2):
- hsa-miR-106a-3p
- hsa-miR-876-5p

microRNA set: RP1-223E5.4
